Organism: Caenorhabditis elegans
Source: WormEnrichr library Anatomic Associations WormBase 2018
Set type: genes associated with an anatomical structure

Genes (66):
- pepm-1 (Aminopeptidase N-like N-terminal domain-containing protein)
- unc-73 (CRAL-TRIO domain-containing protein;DH domain-containing protein;Rho guanine nucleotide exchange factor 26;Triple functional domain protein)
- cht-3 (Chitinase-like protein C25A8.4)
- rfl-1 (NEDD8-activating enzyme E1 catalytic subunit)
- grl-31 (Ground-like domain-containing protein)
- lin-3 (EGF-like domain-containing protein;Protein lin-3)
- lin-11 (Protein lin-11)
- src-1 (Tyrosine protein-kinase src-1)
- alx-1 (Apoptosis-linked gene 2-interacting protein X 1)
- bam-2 (Neurexin-related protein bam-2)
- unc-31 (Calcium-dependent secretion activator)
- unc-129 (BMP-like protein unc-129)
- plx-1 (Sema domain-containing protein)
- egl-38 (Paired box protein 5 homolog)
- sca-1 (Calcium-transporting ATPase)
- sax-7 (Fibronectin type-III domain-containing protein;Neuroglian)
- let-413 (PDZ domain-containing protein;Protein Scribble homolog let-413)
- evl-20 (ADP-ribosylation factor-like protein 2)
- pop-1 (Protein pop-1)
- npax-2 (Paired domain-containing protein)
- sel-2 (Putative neurobeachin homolog)
- mab-20 (Semaphorin-2A)
- let-60 (Ras protein let-60)
- lin-36 (Protein lin-36)
- sqv-4 (UDP-glucose 6-dehydrogenase)
- rcan-1 (Calcipressin-like protein)
- egl-17 (uncharacterized protein)
- vang-1 (Vang-like protein)
- dsl-1 (Delta-like protein dsl-1)
- nck-1 (NCK (Non-Catalytic region of tyrosine Kinase) adaptor protein family)
- lag-2 (Protein lag-2)
- egl-18 (Putative transcription factor egl-18)
- ins-4 (putative insulin-like peptide beta-type 1)
- sur-2 (Mediator of RNA polymerase II transcription subunit 23)
- nid-1 (Nidogen)
- mig-2 (Ras-related C3 botulinum toxin substrate 1;Signal recognition particle protein)
- csk-1 (Serine-threonine/tyrosine-protein kinase catalytic domain-containing protein;Tyrosine-protein kinase csk-1)
- itr-1 (Inositol 1,4,5-trisphosphate receptor itr-1)
- nas-37 (Zinc metalloproteinase nas-37)
- eff-1 (Protein kinase domain-containing protein)
- par-3 (PDZ domain-containing protein;Partitioning defective protein 3)
- gpb-1 (Guanine nucleotide-binding protein subunit beta-1;WD_REPEATS_REGION domain-containing protein)
- fos-1 (Transcription factor fos-1)
- smp-1 (Sema domain-containing protein;Semaphorin-1A)
- ins-7 (Insulin-like peptide 7;putative insulin-like peptide beta-type 4)
- cdf-1 (Cation diffusion facilitator family protein 1;Zinc transporter 1)
- tat-2 (Phospholipid-transporting ATPase)
- pax-3 (Paired box protein 3 homolog)
- dpy-31 (Zinc metalloproteinase dpy-31)
- lin-25 (Protein lin-25)
- daf-12 (Nuclear hormone receptor HR3;Nuclear hormone receptor family member daf-12)
- perm-5 (PERMeable eggshell)
- sqv-1 (UDP-glucuronate decarboxylase)
- cdh-3 (Cadherin-3)
- dre-1 (F-box domain-containing protein;F-box protein dre-1)
- apx-1 (Anterior pharynx in excess protein 1;Delta-like protein;EGF-like domain-containing protein)
- eor-1 (C2H2-type domain-containing protein;Zinc finger protein)
- vab-23 (C4H2-type domain-containing protein)
- eor-2 (EOR-2)
- cog-1 (Homeobox domain-containing protein)
- daf-6 (SSD domain-containing protein)
- baz-2 (Bromodomain adjacent to zinc finger domain protein 2)
- B0034.1 (Glycine rich superfamily member)
- mrp-1 (ABC-type glutathione-S-conjugate transporter)
- sqv-7 (UDP-sugar transporter sqv-7)
- riok-1 (Serine/threonine-protein kinase RIO1)

Gene list: vulF(WBbt:0006768)
